Transcription factor: ZNF132 (zinc finger protein 132)
Species: Homo sapiens
Database: ChEA3 tissue library, adipose
Content: genes co-expressed with the factor in samples of this tissue

Co-expressed genes (300):
SLC39A9, TMX2P1, FOCAD, VANGL1, LARS2, YARS2, MRPS27, AFG3L2, SEC23A, RAP1GDS1, XPNPEP1, SMG8, ZNF79, TP53RK, NUDT4B, NUDT4P2, STARD7, PRORP, CCDC134, TTI1, PARS2, FASTKD5, MRPL30, CLPB, MRPS30,
ZNF229, SFXN1, MARS2, POLR1E, OGFOD1, CCNG1, ASCC3, KBTBD6, PIGN, ZNF416, DNAI3, BZW1P2, DOLK, ZNF485, SELENOI, GATC, CYP51A1, KLHL18, GBE1, AASDH, DDX31, NCR3LG1, IARS1, RPP40, NECAP1,
PDSS1, ALKBH1, PANK1, RP11-111H13.1, SNPH, ERCC8, GTPBP8, PNPO, SLC9A6, WDR3, AEN, SRPRB, MED20, POLR3B, RP11-613M10.8, PRPSAP2, MRPS16, FDXR, CCT3, EBP, SNAP47, CIAPIN1, FCRLB, ULBP3, ACAT2,
DCTN4, TPI1P2, RPUSD2, HARBI1, DDX49, JMJD4, MKRN2, MSMO1, RP11-598P20.3, SLC25A52, TIMM22, WDCP, DDIT4L, ACSF2, MRPL44, EARS2, PAFAH1B2, SPATA31H1, C1QBP, PDSS2, MTFR1, POLR2B, RP11-557J10.3, INTS13, FASTKD2,
CDKN1A, COX10, STARD4, HPS6, SLC25A15, GCAT, GXYLT2, ZNF35, GLRX2, COQ2, POLR1B, ZNF772, RARS1, H3C6, TM7SF3, ATG16L1, SNTB1, FARS2, TLCD1, FERMT1, TMX2, SLC2A6, H2BC12L, LETM1, IBTK,
GFM2, DDX20, TRIM35, TRIM32, FBXO10, ZW10, GRPEL1, RTN4IP1, ZNF17, PITRM1, PCYT2, TMEM184C, APOC1P1, FBXO22, MAGT1, OXSM, FSBP, NSDHL, CLTCL1, SNRNP40, FAF2, ANO10, FRMD8, VPS18, ACOT8,
EIPR1, FCRLA, MIEF1, AL513412.1, ZSWIM3, OMA1, ABCF2, AARS2, AP5S1, PKD2L1, GSR, ALG2, ABCE1, RPS2P32, C1orf74, DDX28, GLUD1, ZNF45, TMEM97, TRIM37, STYX, ACY1, KDM1A, PTPN13, DNA2,
DIABLO, RP11-234B24.6, CDK5, HSD17B7, EEF1A1P22, RPL32P29, WARS2, ZNF3, POLH, VMA21, FAHD1, ZYG11B, DNAH14, ENOX1, DPY19L1, LNP1, HACD1, UBE3C, SLC30A6, DHX32, HADHA, FAM151A, THNSL1, QRICH2, RPN1,
EI24, ATP5PB, RP11-500M8.7, RRM2B, MRPS35, HEATR6, RDH11, TBCCD1, NF2, DPCD, NANP, GZF1, UQCRFS1P1, NDUFS1, VPS37D, ZNF280C, PEX12, FANCB, FAR2, LZIC, PCDHGA1, GTF2H3, H3C4, TNPO3, TBCC,
URB2, MICU1, ATP5F1AP2, TALDO1, APEH, ALG1, TMEM135, CCT7, SHC1, CTD-3138B18.4, NBAS, RRP9, TP53I3, AL109923.1, ZNF436, HSPA8P8, CTC-260F20.3, HMGCR, ACSS2, INSIG1, H4C8, PPAT, RSPH9, SHBG, XXYLT1,
PINX1, TRMT10C, UROS, CARNMT1, ZNF565, C1orf53, PCCB, EIF4A1P4, CISD1, AL021546.6, MVK, ARMC8, TMEM101, TTLL12, COX15, UFSP1, METAP1, SLC25A13, DNAJA3, TEFM, MAIP1, PYCR3, COPB1, SNRPN, AQP11,
SPATA18, RBMXL1, SIL1, UNC13B, QRSL1, DDB1, AP3B2, UBASH3B, EEF1GP1, TRIAP1, CHCHD7, ZNF749, PLA2G10, TNPO1, FERRY3, PRKAR2A, PTCD2, ECE2, HADHB, ARMC6, FANCE, CAND1, COG4, FRRS1, TMEM177
